Relations of Homo sapiens TBX3 in MSigDB transcription factor motif sets, through Pathway Commons

TBX3 has its expression controlled by CUX1; E2F1; EGR1; FOXJ1; FOXN1; FOXO4; GTF3A; HNF1A; LEF1; MAZ; NHLH1; PAX3; PAX4; REPIN1; SP1; TFDP1; UBP1.